platelet-derived growth factor receptor-alpha signaling pathway (GO:0035790)
Rattus norvegicus, miEAA, GO Annotations indirect mature

microRNAs (1):
- rno-miR-34a-3p
